Organism: Danio rerio
Source: Alliance of Genome Resources curated wild-type expression
Aspect: zebrafish anatomy

Genes expressed here (1):
- vcana (versican a): (Hatching:Pec-fin, RNA in situ) PMID:24067352; (Hatching:Long-pec, RNA in situ) PMID:24067352; 1 more

Structure: otic vesicle anterior protrusion
Otic vesicle protrusion that is anteriorly located and gives rise to the pillar of the anterior semicircular canal.
Identifier: ZFA:0000469
Parent terms: is a otic vesicle protrusion
